Organism: Xenopus tropicalis
Source: Alliance of Genome Resources disease annotations
Evidence codes: IEA electronic annotation

Associated genes (5):
- ccl20.2 (C-C motif chemokine 20 gene 2): marker via orthology, IEA based on CCL20 (Hsa)
- tlr2 (toll like receptor 2): marker via orthology, IEA based on TLR2 (Hsa)
- ccl20a (C-C motif chemokine 20): marker via orthology, IEA based on CCL20 (Hsa)
- ccl20 (C-C motif chemokine ligand 20): marker via orthology, IEA based on CCL20 (Hsa)
- LOC100485927 (toll-like receptor 2 type-2): marker via orthology, IEA based on TLR2 (Hsa)

Further genes annotated to more specific terms (26):
tlr3 xilr1 ctla4 il6 ptpn11 cxcr4 tgfb1 LOC116408033 tlr8 rhoh tmc8 LOC116407943 il10 tlr9 pdcd1 serpinf1 tlr7 ptpn6 myd88 LOC100486059 tmc6 LOC100495962 il12b tnf cib1
foxp3

Disease: skin papilloma
A skin benign neoplasm that is composed of epithelial cells and a fibrous stalk.
Identifier: DOID:3178
Synonyms: cutaneous papilloma; papilloma of skin; verruca; verrucas; wart; warts
Parent terms: is a Human papillomavirus infectious disease; is a papilloma; is a Benign Skin Neoplasms, Epithelial; is a Viral Skin Diseases
Child terms with annotated genes: WHIM syndrome 1 (1); anogenital venereal wart (26); epidermodysplasia verruciformis (4)
